# glutaryl-CoA dehydrogenase activity

Organism: Xenopus laevis
Source: Gene Ontology annotations
Aspect: molecular function
Evidence codes: IEA electronic annotation

Catalysis of the reaction: glutaryl-CoA + 2 H+ + oxidized [electron-transfer flavoprotein] = (2E)-butenoyl-CoA + CO2 + reduced [electron-transfer flavoprotein].

Genes annotated directly (1):
- gcdh.L (glutaryl-CoA dehydrogenase L homeolog): enables, IEA

Identifier: GO:0004361
Parent terms: is a acyl-CoA dehydrogenase activity
